retrograde transport, endosome to Golgi
Bos taurus, Gene Ontology annotations

The directed movement of membrane-bounded vesicles from endosomes back to the trans-Golgi network where they are recycled for further rounds of transport.

Identifier: GO:0042147
Synonyms: retrograde (endosome to Golgi) transport
Parent terms: is a endosomal transport; is a cytosolic transport
Child terms with annotated genes: early endosome to Golgi transport (12); late endosome to Golgi transport (3); recycling endosome to Golgi transport (1)
Aspect: biological process
Evidence codes: IBA biological aspect of ancestor; IEA electronic annotation; ISS sequence or structural similarity

Genes annotated directly (13):
- ARL1 (ADP ribosylation factor like GTPase 1): involved in, ISS
- CLN5 (CLN5 intracellular trafficking protein): involved in, ISS; IEA
- RGP1 (RGP1 homolog, RAB6A GEF complex partner 1): involved in, ISS; IBA
- RNF126 (ring finger protein 126): involved in, ISS
- SNX1 (sorting nexin 1): involved in, IBA; IEA; ISS
- SNX2 (sorting nexin 2): involved in, IBA; IEA; ISS
- VAMP3 (vesicle associated membrane protein 3): involved in, IEA; ISS
- VPS26A (VPS26, retromer complex component A): involved in, ISS; IBA
- VPS29 (VPS29 retromer complex component): involved in, IEA; IBA
- VPS35 (VPS35 retromer complex component): involved in, IEA; ISS; IBA
- VPS51 (VPS51 subunit of GARP complex): involved in, ISS; IBA; IEA
- VPS53 (VPS53 subunit of GARP complex): involved in, IEA; IBA
- WASHC1 (WASH complex subunit 1): involved in, ISS; IBA

Genes annotated directly: involved in, IBA (17):
SNX6, VPS26B, LEPROT, VTI1B, PREPL, HEATR5B, LEPROTL1, WASHC2C, TBC1D10B, RIC1, SNX5, SLC66A2, TMEM50B, RCSD1, RAB6A, VPS52, F1ML34

Genes annotated directly: involved in, IEA (18):
BAIAP3, DENND5A, GCC2, GGA1, PHETA1, PIKFYVE, RHOBTB3, SNX8, SORL1, STX10, STX16, STX5, TBC1D10C, TBC1D23, TMF1, VPS50, VPS54, VTI1A

Genes annotated directly: involved in, IBA; IEA (7):
DENND2A, TBC1D10A, TBC1D17, TBC1D5, UBE2O, BET1L, PHETA2

Further genes annotated to more specific terms (10):
- ARL8B (ADP ribosylation factor like GTPase 8B)
- BLTP3B (bridge-like lipid transfer protein family member 3B)
- RAB4B (RAB4B, member RAS oncogene family)
- RAB7B (RAB7B, member RAS oncogene family)
- RUFY1 (RUN and FYVE domain containing 1)
- SNX3 (sorting nexin 3)
- TRAPPC10 (trafficking protein particle complex subunit 10)
- TRAPPC2 (trafficking protein particle complex subunit 2)
- TRAPPC2L (trafficking protein particle complex subunit 2L)
- TRAPPC9 (trafficking protein particle complex subunit 9)
